Organism: Homo sapiens
Source: DisGeNET, curated associations
Class: Congenital Abnormality

Associated genes (5):
- ACVR2B (activin A receptor type 2B): score 0.30; CTD; 1 papers
- GDF1 (growth differentiation factor 1): score 0.30; CTD; 0 papers
- CRIPTO (cripto, EGF-CFC family member): score 0.30; CTD; 1 papers
- LEFTY2 (left-right determination factor 2): score 0.30; CTD; 1 papers
- MMP21 (matrix metallopeptidase 21): score 0.30; CTD; 1 papers

Disease: Left Atrial Isomerism
UMLS: C3178807
